# fructose-1-phosphatase activity

Organism: Arabidopsis thaliana
Source: Gene Ontology annotations
Aspect: molecular function
Evidence codes: IEA electronic annotation

Catalysis of the reaction: beta-D-fructose 1-phosphate + H2O = D-fructose + phosphate.

Genes annotated directly (1):
- AT2G38740 (Haloacid dehalogenase-like hydrolase (HAD) superfamily protein): enables, IEA

Identifier: GO:0103026
Parent terms: is a phosphatase activity
